# cell surface receptor protein tyrosine phosphatase signaling pathway

Organism: Mus musculus
Source: Gene Ontology annotations
Aspect: biological process
Evidence codes: IDA direct assay

The series of molecular signals initiated by an extracellular ligand binding to a receptor on the surface of the target cell where the receptor possesses protein tyrosine phosphatase activity, and ending with the regulation of a downstream cellular process, e.g. transcription.

Genes annotated directly (1):
- Ptpre (protein tyrosine phosphatase receptor type E): acts upstream of or within, IDA PMID:12861030

Identifier: GO:0007185
Synonyms: transmembrane receptor protein tyrosine phosphatase signaling pathway; transmembrane receptor protein tyrosine phosphatase signalling pathway
Parent terms: is a enzyme-linked receptor protein signaling pathway
